# histone H3K27 methyltransferase activity (GO:0046976)

Organism: Homo sapiens
Source: miEAA, GO Annotations indirect mature

microRNAs (130):
hsa-let-7a-5p, hsa-let-7b-5p, hsa-let-7c-5p, hsa-let-7e-5p, hsa-miR-1-3p, hsa-miR-101-3p, hsa-miR-101-5p, hsa-miR-106b-5p, hsa-miR-1224-3p, hsa-miR-1229-5p, hsa-miR-1236-3p, hsa-miR-124-3p, hsa-miR-125a-3p, hsa-miR-125b-5p, hsa-miR-126-3p, hsa-miR-1260a, hsa-miR-1260b, hsa-miR-130a-3p, hsa-miR-130b-3p, hsa-miR-1343-3p, hsa-miR-137-3p, hsa-miR-138-5p, hsa-miR-144-3p, hsa-miR-148a-3p, hsa-miR-148b-3p,
hsa-miR-150-5p, hsa-miR-152-3p, hsa-miR-155-5p, hsa-miR-15a-5p, hsa-miR-15b-5p, hsa-miR-16-5p, hsa-miR-17-5p, hsa-miR-185-5p, hsa-miR-193b-3p, hsa-miR-195-5p, hsa-miR-197-3p, hsa-miR-197-5p, hsa-miR-199a-5p, hsa-miR-19a-3p, hsa-miR-19b-3p, hsa-miR-200a-3p, hsa-miR-200b-3p, hsa-miR-204-5p, hsa-miR-20a-5p, hsa-miR-20b-5p, hsa-miR-214-3p, hsa-miR-217-5p, hsa-miR-218-5p, hsa-miR-221-5p, hsa-miR-2278,
hsa-miR-24-3p, hsa-miR-2467-3p, hsa-miR-25-3p, hsa-miR-26a-5p, hsa-miR-26b-5p, hsa-miR-27a-3p, hsa-miR-27b-3p, hsa-miR-301a-3p, hsa-miR-301b-3p, hsa-miR-30d-5p, hsa-miR-30e-5p, hsa-miR-31-5p, hsa-miR-3115, hsa-miR-3128, hsa-miR-3132, hsa-miR-3150b-3p, hsa-miR-3171, hsa-miR-320a-3p, hsa-miR-320b, hsa-miR-320c, hsa-miR-340-3p, hsa-miR-340-5p, hsa-miR-342-5p, hsa-miR-346, hsa-miR-34a-5p,
hsa-miR-34c-5p, hsa-miR-3666, hsa-miR-3678-3p, hsa-miR-3679-3p, hsa-miR-3681-5p, hsa-miR-383-3p, hsa-miR-421, hsa-miR-424-5p, hsa-miR-4263, hsa-miR-4276, hsa-miR-429, hsa-miR-4295, hsa-miR-4477b, hsa-miR-449a, hsa-miR-449b-5p, hsa-miR-454-3p, hsa-miR-4664-5p, hsa-miR-4681, hsa-miR-4704-3p, hsa-miR-4709-5p, hsa-miR-4784, hsa-miR-4796-3p, hsa-miR-484, hsa-miR-497-5p, hsa-miR-498-5p,
hsa-miR-503-5p, hsa-miR-505-3p, hsa-miR-513b-3p, hsa-miR-5190, hsa-miR-519d-3p, hsa-miR-520g-3p, hsa-miR-520h, hsa-miR-532-3p, hsa-miR-541-5p, hsa-miR-548au-3p, hsa-miR-5583-3p, hsa-miR-576-5p, hsa-miR-615-3p, hsa-miR-6501-3p, hsa-miR-6783-3p, hsa-miR-6792-5p, hsa-miR-6809-5p, hsa-miR-6838-5p, hsa-miR-6849-5p, hsa-miR-6854-5p, hsa-miR-6865-3p, hsa-miR-6868-5p, hsa-miR-7-5p, hsa-miR-708-5p, hsa-miR-7159-5p,
hsa-miR-766-3p, hsa-miR-8073, hsa-miR-92b-3p, hsa-miR-93-5p, hsa-miR-98-5p
